utilization of carbon source: absent (xylulose)
Saccharomyces cerevisiae S288C, Saccharomyces Genome Database phenotype annotations

Parent terms: is a utilization of carbon source: absent

Genes whose perturbation gives this phenotype (2):
- RPE1 (ribulose-phosphate 3-epimerase RPE1): null, classical genetics PMID:8929392
- XKS1 (xylulokinase): null, classical genetics PMID:9595677; overexpression, classical genetics PMID:9595677
